Choristoneura occidentalis biennis: curated Gene Ontology annotations
Source: UniProt-GOA
Evidence codes: ISS sequence or structural similarity

mitochondrial inner membrane (cellular component, GO:0005743)
- COII (Cytochrome c oxidase subunit 2): located in, ISS
- COI (Cytochrome c oxidase subunit 1): located in, ISS

cytochrome-c oxidase activity (molecular function, GO:0004129)
- COII: enables, ISS
- COI: enables, ISS
